DMPK1
Homo sapiens, KEA3, NetworKIN library

Content: substrates predicted by NetworKIN

Predicted substrates (55):
- ATP1A1 (ATPase Na+/K+ transporting subunit alpha 1)
- MYOG (myogenin)
- MYOD1 (myogenic differentiation 1)
- INSR (insulin receptor)
- CCT4 (chaperonin containing TCP1 subunit 4)
- PARN (poly(A)-specific ribonuclease)
- RAF1 (Raf-1 proto-oncogene, serine/threonine kinase)
- CELF1 (CUGBP Elav-like family member 1)
- SRC (SRC proto-oncogene, non-receptor tyrosine kinase)
- POLK (DNA polymerase kappa)
- ACTN2 (actinin alpha 2)
- ART4 (ADP-ribosyltransferase 4 (inactive) (Dombrock blood group))
- YWHAH (tyrosine 3-monooxygenase/tryptophan 5-monooxygenase activation protein eta)
- ADCY2 (adenylate cyclase 2)
- NOS1 (nitric oxide synthase 1)
- PRKAR2A (protein kinase cAMP-dependent type II regulatory subunit alpha)
- PPP1R12A (protein phosphatase 1 regulatory subunit 12A)
- HSPB6 (heat shock protein family B (small) member 6)
- SMG1 (SMG1 nonsense mediated mRNA decay associated PI3K related kinase)
- ACTN4 (actinin alpha 4)
- CKM (creatine kinase, M-type)
- PAH (phenylalanine hydroxylase)
- DCX (doublecortin)
- FTH1 (ferritin heavy chain 1)
- JUN (Jun proto-oncogene, AP-1 transcription factor subunit)
- CLCN1 (chloride voltage-gated channel 1)
- FHOD1 (formin homology 2 domain containing 1)
- DMWD (DM1 locus, WD repeat containing)
- INHA (inhibin subunit alpha)
- PLK1 (polo like kinase 1)
- PPP1R14A (protein phosphatase 1 regulatory inhibitor subunit 14A)
- CAMK2B (calcium/calmodulin dependent protein kinase II beta)
- DOCK5 (dedicator of cytokinesis 5)
- AKR1C2 (aldo-keto reductase family 1 member C2)
- EIF6 (eukaryotic translation initiation factor 6)
- ROCK2 (Rho associated coiled-coil containing protein kinase 2)
- DAPK3 (death associated protein kinase 3)
- CRYAB (crystallin alpha B)
- EDAR (ectodysplasin A receptor)
- MLC1 (modulator of VRAC current 1)
- SLC6A11 (solute carrier family 6 member 11)
- DOCK1 (dedicator of cytokinesis 1)
- CEBPB (CCAAT enhancer binding protein beta)
- FXYD1 (FXYD domain containing ion transport regulator 1)
- TNNI3 (troponin I3, cardiac type)
- HRH1 (histamine receptor H1)
- GJA1 (gap junction protein alpha 1)
- QDPR (quinoid dihydropteridine reductase)
- HSPB8 (heat shock protein family B (small) member 8)
- RYR2 (ryanodine receptor 2)
- DMTN (dematin actin binding protein)
- CHRNA4 (cholinergic receptor nicotinic alpha 4 subunit)
- HSPB1 (heat shock protein family B (small) member 1)
- CHRM2 (cholinergic receptor muscarinic 2)
- SLC4A1 (solute carrier family 4 member 1 (Diego blood group))
